Lck/LCK
Homo sapiens, PTMsigDB

Category: kinase substrate sites curated by PhosphoSitePlus

Substrates and sites (47):
- ACP1 (acid phosphatase 1): Y132; Y133
- ADAM15 (ADAM metallopeptidase domain 15): Y715
- BTLA (B and T lymphocyte associated): Y257; Y226; Y282; Y243
- CBL (Cbl proto-oncogene): Y774; Y700; Y731
- CCDC50 (coiled-coil domain containing 50): Y304; Y279; Y217
- CD247 (CD247 molecule): Y142
- CD33 (CD33 molecule): Y340
- CD5 (CD5 molecule): Y453; Y487
- CHN2 (chimerin 2): Y153
- DAPP1 (dual adaptor of phosphotyrosine and 3-phosphoinositides 1): Y139
- DGKA (diacylglycerol kinase alpha): Y335
- ESR1 (estrogen receptor 1): Y537
- EZR (ezrin): Y146
- FOXP3 (forkhead box P3): Y342
- G3BP1 (G3BP stress granule assembly factor 1): Y56
- IL2RB (interleukin 2 receptor subunit beta): Y418; Y384; Y381; Y536; Y387
- ITGB2 (integrin subunit beta 2): Y735
- ITK (IL2 inducible T cell kinase): Y512
- LAX1 (lymphocyte transmembrane adaptor 1): Y373; Y193; Y268; Y294
- LCK (LCK proto-oncogene, Src family tyrosine kinase): Y394; Y505
- LCP2 (lymphocyte cytosolic protein 2): Y128; Y145; Y113
- MAPK14 (mitogen-activated protein kinase 14): Y323
- MED28 (mediator complex subunit 28): Y64
- NFKBIA (NFKB inhibitor alpha): Y42
- PECAM1 (platelet and endothelial cell adhesion molecule 1): Y713
- PLCG2 (phospholipase C gamma 2): Y753; Y1197; Y759; Y1217
- PPP2CA (protein phosphatase 2 catalytic subunit alpha): Y307
- PRDX1 (peroxiredoxin 1): Y194
- PRKCQ (protein kinase C theta): Y90
- PTEN (phosphatase and tensin homolog): Y240; Y315
- PTPN6 (protein tyrosine phosphatase non-receptor type 6): Y564; Y536
- SENP1 (SUMO specific peptidase 1): Y270
- SH2D2A (SH2 domain containing 2A): Y280; Y305; Y260; Y290
- SHC1 (SHC adaptor protein 1): Y239; Y240; Y317
- SIGLEC10 (sialic acid binding Ig like lectin 10): Y597; Y667; Y691
- SLAMF1 (signaling lymphocytic activation molecule family member 1): Y307
- SLC25A4 (solute carrier family 25 member 4): Y195
- SOCS3 (suppressor of cytokine signaling 3): Y221; Y204
- SSBP3 (single stranded DNA binding protein 3): Y25; Y23
- STAT2 (signal transducer and activator of transcription 2): Y690
- STAT5A (signal transducer and activator of transcription 5A): Y694
- TBK1 (TANK binding kinase 1): Y354; Y394
- THEMIS (thymocyte selection associated): Y429; Y540; Y95; Y541; Y174; Y353
- TIGIT (T cell immunoreceptor with Ig and ITIM domains): Y225
- VAV1 (vav guanine nucleotide exchange factor 1): Y142; Y174; Y160
- WAS (WASP actin nucleation promoting factor): Y291
- ZAP70 (zeta chain of T cell receptor associated protein kinase 70): Y315; Y474; Y319; Y69; Y493; Y178; Y492; Y126; Y292
